Organism: Homo sapiens
Source: Harmonizome dataset GO Biological Process Annotations
Set type: biological process
Association: gene-biological process associations from curated gene annotations
Measurement: association by literature curation

Genes (33):
- IER3 (immediate early response 3)
- HDAC4 (histone deacetylase 4)
- PRKN (parkin RBR E3 ubiquitin protein ligase)
- C1QTNF12 (C1q and TNF related 12)
- INS (insulin)
- GCK (glucokinase)
- GSK3A (glycogen synthase kinase 3 alpha)
- ENPP1 (ectonucleotide pyrophosphatase/phosphodiesterase 1)
- DDIT4 (DNA damage inducible transcript 4)
- INPP5K (inositol polyphosphate-5-phosphatase K)
- ADIPOQ (adiponectin, C1Q and collagen domain containing)
- GFPT1 (glutamine--fructose-6-phosphate transaminase 1)
- SERPINA12 (serpin family A member 12)
- LEPR (leptin receptor)
- GCKR (glucokinase regulator)
- FOXA2 (forkhead box A2)
- RANBP2 (RAN binding protein 2)
- COX11 (cytochrome c oxidase copper chaperone COX11)
- SELENOS (selenoprotein S)
- ADRA1B (adrenoceptor alpha 1B)
- GRB10 (growth factor receptor bound protein 10)
- PPARA (peroxisome proliferator activated receptor alpha)
- FBP1 (fructose-bisphosphatase 1)
- MTCL2 (microtubule crosslinking factor 2)
- PPARGC1A (PPARG coactivator 1 alpha)
- STAT3 (signal transducer and activator of transcription 3)
- CLK2 (CDC like kinase 2)
- IL6 (interleukin 6)
- GSK3B (glycogen synthase kinase 3 beta)
- C1QTNF3 (C1q and TNF related 3)
- MIDN (midnolin)
- PASK (PAS domain containing serine/threonine kinase)
- PLEK (pleckstrin)

Gene list: negative regulation of cellular carbohydrate metabolic process
Any process that decreases the rate, extent or frequency of the chemical reactions and pathways involving carbohydrates, any of a group of organic compounds based of the general formula Cx(H2O)y, as carried out by individual cells. (Gene Ontology, GO_0010677)
Link: http://amigo.geneontology.org/amigo/term/GO:0010677
